positive regulation of protein-containing complex assembly
Bos taurus, Gene Ontology annotations

Any process that activates or increases the frequency, rate or extent of protein complex assembly.

Identifier: GO:0031334
Synonyms: up regulation of protein complex assembly; up-regulation of protein complex assembly; upregulation of protein complex assembly
Parent terms: is a regulation of protein-containing complex assembly; is a positive regulation of cellular component biogenesis; is a positive regulation of cellular component organization
Regulates: positively regulates protein-containing complex assembly
Child terms with annotated genes: positive regulation of protein polymerization (38); positive regulation of protein oligomerization (5); positive regulation of integrin activation (6); positive regulation of SNARE complex assembly (1); positive regulation of RNA polymerase II transcription preinitiation complex assembly (1); positive regulation of podosome assembly (2); positive regulation of NLRP3 inflammasome complex assembly (22); positive regulation of telomerase catalytic core complex assembly (1); positive regulation of eukaryotic translation initiation factor 4F complex assembly (1)
Aspect: biological process
Evidence codes: IDA direct assay; IEA electronic annotation; ISS sequence or structural similarity

Genes annotated directly (6):
- BAX (BCL2 associated X, apoptosis regulator): involved in, ISS
- RACK1 (receptor for activated C kinase 1): involved in, ISS (has input BAX complex)
- RHOC (ras homolog family member C): involved in, IEA; ISS
- SLF1 (SMC5-SMC6 complex localization factor 1): involved in, IEA; ISS
- TGFB1 (transforming growth factor beta 1): involved in, IEA; ISS
- TPPP (tubulin polymerization promoting protein): involved in, IDA PMID:12093283

Genes annotated directly: involved in, IEA (19):
BAK1, BBC3, BCL2L11, CDH5, CLEC7A, FNIP1, FNIP2, GSK3B, HRK, ICE1, MMP3, PARK7, SLF2, SYK, TAL1, TFRC, TIRAP, TRABD2B, VCP

Further genes annotated to more specific terms (75):
ANKRD53, ZDHHC1, PTK2B, CASR, ZDHHC5, FERMT1, PYCARD, VASP, EIF4G1, NEK7, PPP2CA, PIEZO1, MARK4, PLEK, CDC42EP2, BAIAP2L1, CDC42EP4, MYD88, CDC42EP1, BAIAP2, CRACD, FER, ADCY7, CSF2, PRKD1,
ATR, MAVS, TRIM65, RAP1B, PRKCE, ARF6, TLR4, NCKAP1, RASIP1, TLR9, BRCC3, TOGARAM1, OR6A2, BAIAP2L2, TLR6, IL5, CCL26, TPPP2, PSMC6, USP50, PFN2, NCK1, NCKAP1L, ABCA3, CSF3,
SLAIN2, MARCHF5, ALOX15, CDC42EP5, ISG15, DRG1, CKAP5, TPPP3, AMBRA1, HSPA1A, GIT1, CCL11, SNCA, SKAP1, CD36, ARL2, NAV3, BTK, PAK1, CDK5R1, LATS2, LATS1, PTPN22, HDAC6, AKAP9
